# abnormal branchial arch morphology

Organism: Xenopus tropicalis
Source: Xenbase phenotype annotations

Any unspecified morphological anomaly of the branchial arch, such as, for example, abnormal shape or colour.

Genes whose perturbation gives this phenotype (1):
- skida1 (SKI/DACH domain containing 1): morpholino injection PMID:17112317

Identifier: XPO:0102204
Synonyms: abnormal morphology of branchial arch
